Organism: Homo sapiens
Source: GenCC gene-disease validity submissions

Genes (1):
- GJB6 (gap junction protein beta 6): limited (autosomal dominant, Ambry Genetics); limited (autosomal dominant, Labcorp Genetics (formerly Invitae)) PMID:10471490 PMID:12419304; strong (autosomal dominant, PanelApp Australia) PMID:11017065 PMID:11874494

Disease: autosomal dominant nonsyndromic hearing loss 3B
Identifier: MONDO:0012975
